# abdominal 4 lateral adult muscle precursor cell

Organism: Drosophila melanogaster
Source: FlyBase phenotype annotations (phenotypic class, or the anatomical structure affected)

Any abdominal lateral adult muscle precursor cell (FBbt:00003243) that is part of some abdominal segment 4 (FBbt:00000025).

Genes whose perturbation gives this phenotype (2):
- numb (numb): numb<1> PMID:9428422; numb<1> PMID:9716535
- insc (inscuteable): insc<8> PMID:9428422

Identifier: FBbt:00003247
Synonyms: lateral adult muscle precursor cluster abdominal 4
Parent terms: is a abdominal lateral adult muscle precursor cell; part of abdominal segment 4
